Organism: Sus scrofa
Source: Gene Ontology annotations
Aspect: biological process
Evidence codes: IBA biological aspect of ancestor

Genes annotated directly: involved in, IBA (4):
- NUP107 (nucleoporin 107)
- NUP160 (nucleoporin 160)
- NUP98 (nucleoporin 98 and 96 precursor)
- PCID2 (PCI domain containing 2)

GO term: post-transcriptional tethering of RNA polymerase II gene DNA at nuclear periphery
The chromosome organization process in which the DNA sequence containing a gene transcribed by RNA polymerase II is maintained in a specific location at the nuclear periphery even after transcription has been repressed.
Identifier: GO:0000973
Synonyms: posttranscriptional tethering of RNA polymerase II gene DNA at nuclear periphery
Parent terms: is a transcription-dependent tethering of RNA polymerase II gene DNA at nuclear periphery
